Organism: Homo sapiens
Source: Harmonizome dataset CTD Gene-Disease Associations
Set type: disease
Association: gene-disease associations by manual literature curation
Measurement: association by literature curation

Genes (42):
OPRM1, BDNF, OPRK1, DRD2, CYP2D6, OPRD1, FOS, MAPK3, MAPK1, SIGMAR1, CYP3A4, GAD2, TNF, HMGCS1, EGR1, IL2, PDYN, NEFH, GAD1, ATP6V1B2, CES2, ABCB1, CREB1, SLC25A37, GSK3B,
BAX, CRH, PRKACA, NUPR1, GRM1, DRD4, ENHO, GNAI2, IL1A, HOMER1, GABRB3, AKT1, IL6, JUNB, RGS4, MAPK8, MAP2

Set: Neonatal Abstinence Syndrome
A withdrawal disorder that is characterized by a group of problems that occur in a newborn who was exposed to addictive illegal or prescription drugs while in the mother's womb or postnatally following the discontinuance of drug treatment. (Human Disease Ontology, DOID_9828)
Link: http://ctdbase.org/detail.go?type=disease&acc=MESH:D009357
